# TTF1 (transcription termination factor 1)

Organism: Homo sapiens
Source: ChEA3 tissue library, cervix
Content: genes co-expressed with the factor in samples of this tissue

Co-expressed genes (300):
ESF1 ABRAXAS2 SSB ZC3H15 SREK1IP1 PUM3 ING3 GNL2 POLR2K DYNLL1 DNAJC8 TFAM TPRKB PSMA4 NDUFB6 TRMT10C ZNF684 CWC22 TAF9 SNW1 SDHAF2 SNRPB2 PSMD7 RSL24D1 RNF20
C11orf58 HSBP1 MAPK1IP1L SSBP1 ENY2 TXNDC17 PSMD10 RPF2 NDUFA5 POLE4 SAP18 ATP5PO MAP1LC3B2 TRMO ACOT13 PHAX BCCIP ATP5PB FKBP3 SNX2 UBE2V2 GTF3C6 RBIS PFDN1 MRPS17
ZCCHC10 RP4-612B15.2 TIMM8B CCDC59 C8orf76 THYN1 ALG5 TTC9C PSMA2 ATP5F1E NSMCE1 PSMB1 PSMA6 LSM5 SLC4A1AP FAAP24 AGA SEC62 C1D UBL5 APOC4-APOC2 GON7 FAXC RPL35P2 AIMP1
RPL24 PRLHR NOL7 UBE2N TRIP4 SEC61B UQCR10 ATP5MG NDUFA6 MRPL22 ACTR6 TMA16 CDC40 RPL36AL EMC2 VPS26A MT1F RP11-492M23.2 PPP2R3C MYL12B ZCCHC17 COMMD10 PARK7 RPL21P65 COXFA4
OSBPL11 NACA4P DAD1 ACP1 NSL1 POMP SEC61G TTC1 RPL19P21 SUPT3H SPP1 CFAP68 SLIRP HMGB2 CTCF TRMT6 ARL13B NIPSNAP3A NDUFAF1 COX14 SEM1 SPRYD7 MYNN HCST RPL17-C18orf32
GTF2F2 NSMCE2 DLEU7 UBE2A METTL5 NGDN RP11-1035H13.3 RTF2 CEBPZ RP11-134F2.7 ATP6V1G1 RP11-466F5.9 FAM204A NRBF2 NBN TEFM HAUS1 PRPF38A GTF2IP11 THOC7 AC009413.2 RP11-452K12.6 TIPIN NACA2 APOC1
ARPC3 RNASEK-C17orf49 RPL31P11 SUPT4H1 RBX1 CACYBP MRPL14 RP11-345K20.2 MRPS14 PINX1 RPS12 RP11-244J10.1 SCFD1 ORMDL2 CEP63 PRXL2C PBDC1 ARSK NDUFS4 BOLA2 RP11-864N7.2 METTL18 MED31 SARNP RALA
ARHGAP18 NPC2 NDUFAF4 ATP5PF LAMTOR3 EIF1AX PNRC2 ATG3 SNHG33 SUMO1 REEP5 PSMA3 SUB1 RPL17 MTND4P12 ATP6V1H NDUFB8 GTF2B SYF2 ANKRD12 RPS23 UTP23 NDUFA12 RPL34 RHBG
SRP54 PDCL MRPL44 RP11-179H18.5 FXN CPVL HNMT MRPL47 TIFA RP11-325P15.2 AC005534.6 PPP1R7 TCHP TMEM156 SKP1 CDK7 MTRNR2L13 BTF3L4 ABRACL RPL36A-HNRNPH2 NECAP2 IRF2 EMC4 PPIL4 LYN
NDUFB9 RP11-7F17.1 ECHDC1 RPS4XP22 RP11-288E14.2 AC009245.3 GIMAP1 FOLR2 RAB2A LYRM1 ANXA5 TMX1 SH3BGRL3 RP11-730A19.5 C11orf98 PSMA5 RNF111 ZNF438 THUMPD2 MFAP1 CSTB BCAS2 CTC-260F20.3 DERL2 RPL21P33
CTBP2 NDUFAB1 ECD MRPL27 ARMCX7P TRIP11 PET100 METTL14 DDX18 RP11-48B14.1 COPS9 CNTRL RP11-144L1.8 HSPD1P1 BLOC1S2 LSM6 SEC23B UQCRB ATP5ME PSMG2 COX17 ARL6IP1 SDHAF3 F2RL2 FRG1CP
GALNT4 RP11-314A20.1 AC069542.1 CSTF1 DNAJA1 FUNDC1 ELOCP33 RP1-182O16.1 RIOK2 RNF7 CNIH4 BTF3 LAMTOR5 HMGB1P5 AC005262.4 RPL32P34 RPL24P2 RNF181 ZMYND15 AC008753.3 SMIM20 DECR1 ELP4 GLA ASPHD2
